# D-glucose

Organism: Homo sapiens
Source: DSigDB
Evidence: text mining of abstracts

Genes named with it (188):
- LDHA: PMID 22043582, 21763720, 24028496, 22944441, 20184962, 20347569
- BFAR (bifunctional apoptosis regulator): PMID 20447400, 19941473, 19941473, 23757200, 23101941, 23101941
- HEBP1: PMID 20621666, 24466583, 22789539, 21818840, 22965115, 20513363
- MPP2: PMID 21747833, 21515469, 20965833, 23945308, 20858756, 21263546
- IGFBP1: PMID 21544532, 21411551, 21635573, 20101189, 20101189, 19903658
- IGF1: PMID 23810589, 22932956, 21516129, 20133445, 23428613, 22426806
- BDNF-AS: PMID 23080167, 23080167, 22880108, 22889566, 21856381, 22083044
- SLC5A4: PMID 24900297, 23605639, 24456245, 21193308, 20434909, 22301059
- SLC5A1: PMID 20799624, 22417783, 21274556, 22352425, 22352425, 22124465
- HSPA5: PMID 22481929, 22097712, 23329407, 24584820, 20235454, 22088532
- AKT2 (AKT serine/threonine kinase 2): PMID 22152300, 20356836, 22846604, 21907143, 21670275, 20339009
- GPX1: PMID 20471990, 20920522, 24096144, 22394630, 22125680, 20615418
- CBL: PMID 23137448, 23226391, 23041710, 24411942, 20354356, 20810566
- LEPR: PMID 20093782, 19186040, 23685313, 21070249, 20150284, 20203197
- LEP: PMID 22732082, 20501326, 21146171, 21093510, 21599799, 20430251
- LINC01194: PMID 21205381, 24666665, 24835917, 23866264, 22716316, 21996130
- PTH: PMID 20635011, 20861177, 20421337, 21299487, 22990991, 22038050
- F3: PMID 21289510, 22312297, 23690231, 19788345, 22097197, 20309589
- SERPINB2: PMID 22545818, 21195592, 21212994, 21212994, 21975282, 21975282
- PRDX2: PMID 23638701, 22411612, 23199239, 21336797, 20655739, 20688487
- MYC: PMID 24703700, 22464321, 21762821, 24703688, 19881548, 21996947
- PCK1: PMID 21406223, 21652778, 23026494, 24025681, 23303320, 22013018
- NFKB2: PMID 24709343, 20230686, 23812491, 24755285, 20692407, 21146545
- LNPEP: PMID 20874583, 23511053, 20043877, 23945308, 22530871, 21801062
- PDX1: PMID 23831626, 21627584, 22667123, 22771330, 19833727, 21768504
- DHDDS: PMID 23940640, 20466803, 22194845, 20437151, 23842097, 21963202
- PNPLA2: PMID 23974449, 21858384, 22205568, 22179810, 25020745, 22993196
- FABP4: PMID 20603627, 22580862, 21863005, 21902468, 23663740, 22260862
- DDR2: PMID 21108858, 22836227, 22580202, 21404633, 23680078, 22402988
- IL1B: PMID 20471414, 24086293, 20134186, 20661301, 22299446, 24013028
- CYCS: PMID 22099955, 21742798, 21124539, 20884027, 22814119, 19593672
- IL4: PMID 24884664, 22558979, 22730199, 25081694, 21436399, 21186983
- CSN2: PMID 21141120, 23424684, 24632517, 22939602, 22939602, 23365385
- GGT2P (gamma-glutamyltransferase 2, pseudogene): PMID 19390773, 23926231, 23778606, 21029002, 22320195, 20573848
- HSD11B1: PMID 20806179, 20702749, 22895372, 23414906, 22210564, 23290266
- MMEL1: PMID 23480103, 21544996, 22070790, 21770954, 23637649, 22004757
- PRL: PMID 24302005, 23718028, 24381652, 20839989, 19879953, 19217229
- MAPK3: PMID 22285838, 22366396, 22531918, 23596820, 21212994, 24107317
- LIPE: PMID 25100058, 22812622, 21854923, 19615881, 21428735, 21892350
- CASP3: PMID 21515469, 24336744, 23399279, 21357937, 22038516, 22319579
- AURKB: PMID 20815814, 24483210, 20621838, 19880754, 24602613, 21294237
- REG3A: PMID 22910576, 21586123, 21767604, 22849425, 24719317, 23972848
- RETN: PMID 20979734, 21159034, 22934726, 22850409, 24404977, 21129233
- NR3C1: PMID 24374849, 21324689, 23393177, 23523966, 21467778, 21322548
- HIF1A: PMID 19949104, 19892848, 23410250, 23620822, 20375990, 20657921
- PC: PMID 21735558, 21681980, 21479798, 24660633, 24305546, 21109193
- EDN1: PMID 23259474, 21840692, 22906267, 22906267, 21474816, 20207830
- PPARGC1A (PPARG coactivator 1 alpha): PMID 22829739, 24238035, 22174922, 22105519, 24581510, 23771910
- TCF7L2 (transcription factor 7 like 2): PMID 21855162, 21094908, 23492873, 22712642, 22712642, 21114608
- GINS1: PMID 24832156, 21897048, 22812622, 20738423, 21113295, 24184262
- CSF2: PMID 24343563, 20531973, 21452130, 24323444, 23749332, 24570276
- PNPLA3: PMID 20382165, 21369822, 21605866, 19642210, 24272890, 24693420
- ZNF273: PMID 21939990, 24618238, 23516850, 24308949, 20159883, 21702911
- ESR1: PMID 21907136, 25102149, 23349481, 21245576, 22878391, 24155765
- APP: PMID 22909424, 21571077, 21097306, 24752097, 21461406, 20206704
- KRT6B: PMID 19570146, 21409415, 22456044, 22595099, 20438616, 22438583
- INS: PMID 22454288, 21910049, 21740103, 23994506, 24700279, 23995471
- IGLL3P: PMID 23544509, 24708987, 22118090, 22386450, 22348068, 23054461
- TRAPPC9: PMID 24411396, 21826900, 21998614, 21359361, 20658265, 21469657
- NONO: PMID 21414317, 23604480, 22801106, 20970002, 22293586, 22813969
- NAMPT: PMID 20059442, 21542902, 19650786, 21500554, 22824749, 19639329
- CYP2C8: PMID 22074894, 23458725, 23997806, 23484106, 19847408, 19847408
- ST3GAL4: PMID 20396375, 21157471, 22291702, 25077757, 21264119, 21856256
- IRS4: PMID 20452777, 21771880, 20060191, 20388825, 21829658, 22188104
- NUCB2: PMID 24342696, 22465118, 22585786, 21773014, 24099737, 22665663
- DHFR: PMID 22194845, 20180761, 22536487, 23958199, 23963743, 25090011
- IRS2: PMID 21356512, 21771880, 24333827, 23560040, 23560040, 20388825
- BBS9: PMID 23667142, 23384946, 23353038, 22209130, 22002700, 22911803
- GLUD1: PMID 21265750, 21866443, 23604285, 22027294, 24012845, 19862515
- TAOK1: PMID 20965833, 23318585, 21164518, 20957413, 21345330, 24850888
- ACACA: PMID 22025574, 21765163, 21148475, 21183032, 24345663, 20633632
- IL2: PMID 24867795, 20811959, 24063660, 25068783, 23648020, 21689679
- TLR4: PMID 25037411, 20416221, 20416221, 21949133, 21949133, 22364151
- PTK2B: PMID 20448349, 21214427, 22152300, 22512570, 22512570, 20672327
- ACE: PMID 21574438, 22745143, 24217755, 23956656, 23056927, 22242891
- PRRT2: PMID 24521899, 22759965, 21287141, 22002796, 22210924, 23352416
- GGH: PMID 24476484, 23941873, 21232999, 21232999, 20190348, 22682631
- CEACAM1 (CEA cell adhesion molecule 1): PMID 22447111, 24327965, 21346061, 21359669, 20696098, 23369196
- CD4: PMID 20149292, 22323245, 24083225, 21560020, 19892848, 21287340
- SHBG: PMID 21715040, 24406732, 21997201, 21753777, 21720268, 24217570
- SOD1: PMID 22097738, 23796859, 24680904, 20558211, 25068783, 21888996
- G6PC1: PMID 21733854, 21767906, 23111009, 21756989, 21491251, 21491251
- IL10: PMID 24884664, 23498797, 24628042, 21269978, 22768879, 22925813
- CYREN: PMID 23255534, 23197455, 22508917, 20940730, 24130203, 21763797
- SETD2: PMID 23225732, 21293012, 22199327, 22961911, 23530843, 19924633
- MMP9: PMID 22772434, 21909340, 21790722, 23089644, 23089644, 20664613
- POLD4: PMID 23596820, 22295537, 22127129, 23326243, 22449408, 20506541
- OPTN: PMID 24671475, 22411612, 24805887, 22781073, 22534338, 22235116
- FFAR1: PMID 21514824, 24900845, 20658575, 22217876, 23294321, 24051395
- MTOR: PMID 20808783, 24483210, 21301797, 20657401, 20385783, 22877732
- STAT3: PMID 22285838, 22751689, 24107317, 22985399, 22105519, 24361011
- ICAM1: PMID 23676335, 23676335, 21286384, 23304116, 23625043, 22706247
- ADIPOR1: PMID 21685184, 23077076, 23043361, 20519115, 24967709, 24967709
- HMOX1: PMID 20395228, 23852531, 23852531, 24059059, 22906267, 22583702
- ISYNA1: PMID 20238017, 21419083, 24440430, 20493940, 23973463, 20625972
- F9: PMID 23814060, 22558192, 22634957, 21850727, 23001991, 21780447
- DPP4: PMID 23107049, 20303610, 23170990, 23072865, 24882393, 24674599
- DLD: PMID 25105393, 24174263, 25076145, 25031193, 19940278, 23241984
- PTPN1: PMID 22197396, 20797859, 24127303, 21707536, 22583779, 22583779
- APRT: PMID 20416348, 20217503, 22766107, 21556140, 24871354, 21337590
- CCK: PMID 20060863, 20865376, 22935633, 21294237, 24577102, 23317054
- PLXNA3: PMID 23987457, 24383508, 24011301, 21698486, 22692238, 24233056
- POLR2D: PMID 23462136, 24501381, 19910832, 20950077, 22561439, 24427480
- COX8C: PMID 20043916, 22070790, 24533077, 23688538, 22853721, 22027308
- IL6: PMID 20168253, 20168253, 23796222, 21063745, 20834144, 22840047
- ROCK1: PMID 22591843, 23292782, 25020294, 19836472, 22465314, 22883423
- DECR1: PMID 19937972, 23292031, 23794523, 22102800, 24003245, 22454460
- BCL2: PMID 24530337, 23818204, 21481590, 22193442, 20738423, 23140045
- VCAM1 (vascular cell adhesion molecule 1): PMID 20450659, 20686520, 20686520, 22435779, 21487493, 24236135
- FGF21: PMID 21373720, 20197053, 22753116, 20660733, 22701542, 22701542
- DIANPH: PMID 21998614, 23974449, 21977813, 23197157, 22472623, 23354198
- TBC1D4: PMID 23724876, 19854150, 21871813, 20195183, 21632809, 24608437
- IDE: PMID 22293347, 22961478, 20698823, 22261023, 24252187, 22493531
- WDTC1: PMID 20889232, 19801387, 23888098, 22425567, 22528680, 20628025
- ABCA1 (ATP binding cassette subfamily A member 1): PMID 21926329, 20556574, 20556574, 21357937, 20425068, 21542902
- PYY: PMID 23666976, 24188711, 20605427, 20519124, 24917132, 21667426
- SMUG1: PMID 23581879, 20133071, 23719558, 22417800, 22046717, 23464343
- MMP2: PMID 24812633, 23563563, 22772434, 24274524, 22498918, 23988659
- ADA: PMID 19906030, 21459750, 19903752, 20347569, 21112654, 21890227
- TXN: PMID 23976953, 21543874, 24311525, 23950917, 23512122, 20798378
- TP53: PMID 21336302, 20061129, 21287141, 22319579, 23253187, 22189267
- HNF4A: PMID 24619225, 24865429, 20931292, 23251491, 22904186, 22914433
- IGLL1: PMID 20153767, 21392978, 21303631, 23218283, 20022482, 21314868
- ALB: PMID 20633945, 19824019, 21367597, 20965506, 19940202, 24675835
- POMGNT2: PMID 21621486, 20724635, 21059201, 19939496, 21908603, 24019531
- AKR1B1: PMID 24128404, 22152005, 21704720, 21279628, 23890073, 21295965
- CFB: PMID 23950718, 23505211, 24293210, 23907064, 23987569, 24844392
- SLC2A3: PMID 20813712, 24055495, 22876317, 22901485, 21282203, 24529979
- REXO1L1P: PMID 22841833, 23937892, 23277222, 21322550, 21703361, 20863215
- GLP1R: PMID 22801106, 23707756, 23348499, 22338110, 22338110, 21716694
- KHSRP: PMID 21400200, 24128068, 24128068, 23673352, 25036693, 24984520
- FN1: PMID 19830415, 23974449, 22558981, 22561496, 22564410, 24432688
- TNF: PMID 22391090, 20811959, 23320345, 21267652, 20128054, 21063745
- SREBF1 (sterol regulatory element binding transcription factor 1): PMID 24943241, 23981283, 19275765, 20376806, 24222088, 20193134
- FOXO1: PMID 20197048, 22456735, 24694308, 21443466, 20197054, 22040534
- PHETA1: PMID 22843062, 23974449, 21609683, 21093510, 23131005, 20412872
- RNASEH2A: PMID 22859304, 22417506, 21756951, 21756951, 21542902, 20132733
- SLC2A2: PMID 20799624, 21274556, 22124465, 22508040, 24731998, 24459873
- IGF2: PMID 23472944, 21331382, 21823995, 24621920, 21282203, 24423303
- ROS1: PMID 22921810, 23353111, 22366396, 22050124, 20625972, 20963513
- KCNJ11: PMID 22270395, 22270395, 22414807, 21785741, 22163043, 20857843
- SIRT1: PMID 21988232, 20217115, 22808092, 21355058, 23832939, 24530742
- GHSR (growth hormone secretagogue receptor): PMID 23279217, 20668691, 21035199, 22379116, 21781995, 23652389
- GP6: PMID 21668445, 22973240, 23193112, 23193112, 21085477, 21515921
- SLC7A1: PMID 20339954, 23796859, 20920522, 24096144, 20872184, 21546077
- PGD: PMID 23357530, 20716531, 24533572, 24872814, 19906151, 22438825
- EPHB2: PMID 21328989, 23356270, 21474816, 20537975, 22067317, 21532005
- PPARA: PMID 20299214, 20197053, 20190391, 24635915, 20336066, 21557957
- UBL4A: PMID 22044343, 20722039, 23389304, 22355067, 20695200, 23464920
- CYBB: PMID 22467893, 20630933, 21512794, 20617439, 22820165, 23695780
- PPARG: PMID 24278480, 20450659, 20364083, 20158096, 23601171, 22849425
- ATP1B1: PMID 20528952, 21239492, 20932785, 20459683, 23287580, 20662772
- SLC25A20: PMID 22007525, 20175235, 22289775, 23729557, 23729557, 22889566
- IRS1: PMID 22284633, 21829658, 24703981, 20009030, 21146129, 23478426
- INSR: PMID 19531084, 23360478, 23460020, 23798995, 23696913, 20427477
- VEGFA: PMID 21158590, 23311211, 22949809, 19788345, 23140637, 22622159
- PLAT: PMID 21178353, 20644268, 23013151, 21464571, 23207423, 20167911
- IGLL2P: PMID 20606430, 24476772, 25062421, 22163559, 21718910, 20308509
- GIP: PMID 20177809, 21595259, 22679063, 22200706, 24195618, 24857719
- HERC2: PMID 23075985, 23886770, 20006624, 21910135, 22365203, 24221747
- TSC1: PMID 24280507, 22406683, 23604129, 23274086, 22784697, 23142078
- PCNA (proliferating cell nuclear antigen): PMID 22160690, 24204289, 24997253, 23776130, 23761071, 24009262
- NDUFA5: PMID 21815069, 23987569, 20545840, 21840997, 21683572, 22337358
- MPO: PMID 24094524, 22490221, 20206309, 22560441, 21902236, 23237536
- SLC2A4: PMID 24055495, 22508040, 24731998, 20235101, 20419438, 21803297
- GCG: PMID 20413510, 22929182, 22801106, 22801106, 22124465, 22124465
- GCK: PMID 23850750, 22005400, 23515967, 24896238, 20735087, 21705346
- LPL: PMID 23042514, 23544509, 22118090, 22057454, 24847699, 23280472
- PITX1: PMID 21292161, 21673794, 19924375, 21995428, 24191630, 22526801
- HK1 (hexokinase 1): PMID 20815814, 22000339, 21803296, 20850340, 21767604, 21075872
- AGT: PMID 22930529, 19996061, 21755532, 20845786, 20233134, 20941593
- NLK: PMID 23865488, 20523973, 22375793, 22241049, 21683706, 20870880
- SLC17A5: PMID 21318073, 21823432, 24195297, 23665283, 20963952, 23634248
- HPD: PMID 22810239, 21609683, 20132450, 20432941, 21261630, 20064061
- SST: PMID 20579360, 21912536, 22227186, 21697649, 24944745, 24125298
- FADS1 (fatty acid desaturase 1): PMID 24251719, 20299618, 23771910, 24577432, 23209931, 22591901
- ACKR5: PMID 24680904, 22558981, 23896805, 22768859, 22768859, 23529237
- HBB (hemoglobin subunit beta): PMID 21715536, 22487250, 21966300, 21744499, 21486378, 21796500
- EMCN (endomucin): PMID 19968241, 19682806, 20855019, 22829646, 20413108, 23577840
- ATP8A2: PMID 21237134, 21818751, 22654157, 20210797, 22167650, 22314958
- HSD17B4: PMID 21753777, 21720268, 24390251, 21225277, 24284500, 22916294
- SOCS3 (suppressor of cytokine signaling 3): PMID 21190606, 21364493, 21613350, 24246153, 20185635, 21285320
- POMC: PMID 22884318, 20937327, 20699093, 22801106, 21443714, 22669465
- IRF6 (interferon regulatory factor 6): PMID 20346969, 21074753, 24008017, 22693805, 22652219, 23648020
- IFNG: PMID 23320345, 19808917, 21815428, 21815428, 20536501, 20503260
- CDKN2A: PMID 23911479, 20019239, 20019239, 22500897, 21054932, 21880485
- RHO (rhodopsin): PMID 20472290, 21158590, 22943864, 19969596, 19875652, 20205556
- IGFBP3: PMID 23472944, 23661372, 22482470, 19892366, 20407838, 21652730
